alpha-actinin binding
Canis lupus familiaris, Gene Ontology annotations

Binding to alpha-actinin, one of a family of proteins that cross-link F-actin as antiparallel homodimers. Alpha-actinin has a molecular mass of 93-103 KDa; at the N-terminus there are two calponin homology domains, at the C-terminus there are two EF-hands. These two domains are connected by the rod domain. This domain is formed by triple-helical spectrin repeats.

Identifier: GO:0051393
Parent terms: is a actinin binding
Child terms with annotated genes: muscle alpha-actinin binding (14)
Aspect: molecular function
Evidence codes: IEA electronic annotation

Genes annotated directly: enables, IEA (8):
DAG1, KCNA5, SYNPO2, PKD2L1, MAGI1, XIRP2, CACNA1D, RARA

Further genes annotated to more specific terms (12):
LDB3, DBN1, MYPN, PDLIM4, PDLIM3, A0A8I3QB47, PDLIM2, PDLIM1, PDLIM5, PKD2, TTN, NRAP
